Organism: Homo sapiens
Source: Harmonizome dataset CTD Gene-Disease Associations
Set type: disease
Association: gene-disease associations by manual literature curation
Measurement: association by literature curation

Genes (99):
SOD2, IL6, CASP3, TNF, IFNG, CASP9, BCL2, PARP1, CAT, MPO, MYC, IL10, AKT1, CASP8, DDIT3, IL4, TP53, BAX, BIRC5, H2AX, ABCB1, CYP3A4, CCL2, CXCL8, FAS,
RAD51, IL2, ATF5, TGFB1, F3, VEGFA, JUN, XBP1, IGFBP3, GSTP1, ICAM1, VCAM1, PTGS2, MBP, PCNA, MMP9, IL1B, CLU, SERPINE1, RELA, NR4A2, EGR1, STAT3, DUSP1, ABCG2,
MAPK1, CXCL10, ITGB5, CCNA2, EGFR, NOS2, ASNS, RRM2, DUSP10, ATF3, CCND3, ALAS2, HSPA1B, BRCA1, ERBB2, C3, BCL2L1, MAGED1, CASP7, GFAP, NR3C1, HSPA5, RB1, GSTT1, GSTM1,
CYCS, MAPK3, APP, SERPINB2, NFKBIA, ENC1, IL5, TOP2A, ACVR1C, CDC14B, KLF4, CXCR6, HMOX1, NRP1, NAMPT, EIF2S1, XIAP, EIF2AK3, FOSB, CCND1, FDFT1, POR, EGR2, CYP1A1

Gene list: Lung Diseases, Interstitial
Link: http://ctdbase.org/detail.go?type=disease&acc=MESH:D017563
